Organism: Saccharomyces cerevisiae S288C
Source: Gene Ontology annotations
Aspect: cellular component
Evidence codes: IBA biological aspect of ancestor; IDA direct assay; IEA electronic annotation; IMP mutant phenotype; IPI physical interaction

Genes annotated directly (6):
- ADA2 (chromatin-binding transcription regulator ADA2): part of, IDA PMID:10490601; IPI PMID:21734642; IDA PMID:7862114
- AHC2 (Ahc2p): is active in, IMP PMID:21734642; IPI with SGF29 PMID:21734642; IPI with NGG1 PMID:21734642; IPI with ADA2 PMID:21734642; 2 more | part of, IMP PMID:21734642; IPI PMID:21734642; IPI with SGF29 PMID:21734642; IPI with NGG1 PMID:21734642; 3 more
- SGF29 (Sgf29p): part of, IMP PMID:21734642; IPI PMID:21734642; IPI with NGG1 PMID:21734642; IPI with ADA2 PMID:21734642; 1 more
- AHC1 (Ahc1p): part of, IDA PMID:10490601; IPI PMID:21734642; IBA
- NGG1 (histone acetyltransferase NGG1): part of, IDA PMID:10490601; IPI PMID:21734642; IDA PMID:7862114
- GCN5 (histone acetyltransferase GCN5): part of, IDA PMID:10490601; IPI PMID:21734642; IDA PMID:7862114; IEA

GO term: ADA complex
A chromatin remodeling complex that regulates transcription via acetylation primarily of nucleosomal histones H3 and H2B. In budding yeast shares the histone acetylation (HAT) module of ADA2-GCN5-NGG1-SGF29 with the related SAGA complex.
Identifier: GO:0140671
Synonyms: ADA HAT complex; ADA histone acetyltransferase complex
Parent terms: is a SAGA-type complex
